Organism: Homo sapiens
Source: Harmonizome dataset GO Biological Process Annotations 2015
Set type: biological process

Genes (38):
ANAPC1, ANAPC10, ANAPC11, ANAPC2, ANAPC4, ANAPC5, ANAPC7, APC, ATM, AURKB, BUB1, BUB1B, BUB3, CDC16, CDC20, CDC23, CDC26, CDC27, CENPF, CSNK2A1, CSNK2A2, KLHL22, KNL1, MAD1L1, MAD2L1,
MAD2L2, PLK1, PSMG2, SPDL1, STIL, TAOK1, TEX14, TPR, TTK, UBE2C, UBE2D1, UBE2E1, ZNF207

Gene set: spindle checkpoint
A cell cycle checkpoint that originates from the mitotic or meiotic spindle. (Gene Ontology, GO_0031577)
Link: http://amigo.geneontology.org/amigo/term/GO:0031577
